GO term: termination of RNA polymerase I transcription
Species: Rattus norvegicus
Database: Gene Ontology annotations
Description: A transcription termination process that completes the production of a ribosomal RNA transcript. RNAP I termination requires binding of a terminator protein to specific sequences downstream of the transcription unit.
Identifier: GO:0006363
Synonyms: RNA polymerase I transcription termination; transcription termination from Pol I promoter; transcription termination from RNA polymerase I promoter
Parent terms: is a DNA-templated transcription termination; part of transcription by RNA polymerase I
Aspect: biological process
Evidence codes: IBA biological aspect of ancestor; ISO sequence orthology; ISS sequence or structural similarity

Genes annotated directly (4):
- Cavin1 (caveolae associated protein 1): acts upstream of or within, ISO | involved in, ISS; IBA; ISO; ISS PMID:9582279
- Lipe (lipase E, hormone sensitive type): involved in, ISS PMID:9582279
- Polr1h (RNA polymerase I subunit H): involved in, IBA
- Ttf1 (transcription termination factor 1): acts upstream of or within, ISO | involved in, ISO
